negative regulation of establishment of endothelial barrier
Macaca mulatta, Gene Ontology annotations

Any process that stops, prevents or reduces the frequency, rate or extent of establishment of endothelial barrier.

Identifier: GO:1903141
Synonyms: down regulation of establishment of endothelial barrier; down-regulation of establishment of endothelial barrier; downregulation of establishment of endothelial barrier
Parent terms: is a negative regulation of endothelial cell development; is a regulation of establishment of endothelial barrier
Regulates: negatively regulates establishment of endothelial barrier
Aspect: biological process
Evidence codes: IEA electronic annotation

Genes annotated directly (2):
- S1PR3 (sphingosine-1-phosphate receptor 3): involved in, IEA
- VEGFA (vascular endothelial growth factor A): involved in, IEA
